Organism: Homo sapiens
Source: Enrichr library ARCHS4 IDG Coexp
Set type: genes whose expression correlates most with the named gene across public RNA-seq samples
Resource: http://amp.pharm.mssm.edu/archs4

Genes (299):
AC002075.4, AC002985.3, AC004057.1, AC010240.2, AC079250.1, AC090602.2, AC093716.1, ACTBP11, ACTBP14, ACTBP2, AP000281.1, AP000936.1, APOBEC3C, APOBEC3D, APOBEC3G, APOBEC3H, ARHGDIB, ARL6IP5, ARPC2, ATP5MC2P4, ATP5MGP3, B2M, BIN2P1, BIRC3, BTN3A3,
C16orf54, CAP1P2, CARD16, CBLB, CCL3, CCL4, CCL4L2, CCL5, CD2, CD247, CD27, CD28, CD3D, CD3E, CD3G, CD52, CD53, CD6, CD69, CD8A, CD8B, CD96, CDC42SE2, CEACAM21, CKLF,
CLDND1, CLEC2D, CREM, CRTAM, CSF2, CST7, CTC-512J14.7, CTD-2312P21.1, CTD-3035D6.1, CTLA4, CTSW, CXCR3, CXCR6, CYLD, CYTIP, DAZAP2, DENND2D, DOK2, EEF1A1P14, EEF1A1P16, EEF1A1P22, ENTPD1, ERAP2, FAUP1, GBP2,
GBP4, GGTLC5P, GIMAP4, GIMAP5, GIMAP7, GMFG, GNLY, GZMA, GZMB, GZMH, H3-5, H4C10P, HAVCR2, HCLS1, HCST, HLA-J, HMGB1P1, HNRNPCP4, HNRNPKP2, HPSE, ICOS, ID2, IFI16, IL27RA, IL2RA,
IL2RG, IL32, ITK, JAK3, JAML, KLRC3, KLRC4-KLRK1, KLRK1, LAG3, LAT, LCK, LPXN, LTA, LTB, MEI1, MTCO1P2, MYL12A, MYL12BP1, MYL6P5, NCR3, NDUFV2P1, NKG7, NUP160, OSTCP5, OSTF1,
P2RY10, PFN1, PFN1P1, PHF11, PIGY, PLAAT4, PPIAL4C, PPIAP6, PRF1, PRKCH, PRR13P3, PSMA6P1, PSMB10, PSMB8, PSMB9, PSME2, PSME2P2, PTPN22, PTPN7, PTPRC, PTPRCAP, PVRIG, PYHIN1, QTMAN, RAB1C,
RAB27A, RAMACL, RANP1, RANP6, RP1-159M24.1, RP1-182O16.1, RP1-228H13.1, RP1-72A23.3, RP11-10G12.1, RP11-112N19.2, RP11-12M9.4, RP11-154D3.1, RP11-162A23.5, RP11-16F15.2, RP11-177C12.4, RP11-204C16.4, RP11-20O24.1, RP11-234A1.1, RP11-264F23.1, RP11-267J23.1, RP11-267J23.4, RP11-274E7.2, RP11-277P12.6, RP11-288G3.3, RP11-318C24.1,
RP11-330L19.1, RP11-330L19.2, RP11-336N8.3, RP11-353H3.1, RP11-355O1.7, RP11-366M4.1, RP11-391L3.5, RP11-511H9.3, RP11-550F7.1, RP11-561B11.1, RP11-564A8.4, RP11-57C13.5, RP11-613M5.2, RP11-646D13.1, RP11-64K7.1, RP11-665C16.9, RP11-693N9.2, RP11-69L16.5, RP11-75L1.2, RP11-777J24.1, RP11-778D9.4, RP3-423B22.5, RP3-452M16.1, RP4-612B18.1, RP5-988G15.1,
RPL13AP23, RPL15P20, RPL18AP15, RPL21P111, RPL21P129, RPL21P33, RPL21P39, RPL23AP57, RPL34P27, RPL35P2, RPL36AP45, RPL3P7, RPL7AP66, RPL7P32, RPL7P44, RPL7P47, RPL7P50, RPL7P56, RPL7P6, RPL7P7, RPL7P8, RPS15P5, RPS18P6, RPS26P15, RPS26P28,
RPS26P3, RPS26P31, RPS26P34, RPS26P47, RPS27P23, RPS3AP47, RPS7P10, SAMSN1, SEPTIN1, SEPTIN7P7, SH2D1A, SH2D2A, SH3BGRL3, SIRPG, SIT1, SKAP1, SP100, STAT4, STK17B, SYTL3, TESPA1, TIGIT, TIMD4, TIMM8AP1, TMSB4X,
TMSB4XP1, TMSB4XP2, TMSB4XP8, TNFAIP8, TNFRSF18, TNFRSF9, TNFSF14, TRAF3IP3, TRAJ20, TRAT1, TRAV12-2, TRAV13-1, TRAV16, TRAV17, TRAV4, TRAV6, TRAV8-3, TRAV8-6, TRBC1, TRBC2, TRBJ1-2, TRBJ1-5, TRBJ2-1, TRBJ2-6, TRBJ2-7,
TRBV11-1, TRBV3-1, TRBV30, TRBV4-3, TRBV7-3, TRBV7-9, TRBV9, TRGC2, TRGJ1, TRGJ2, TRGJP2, TRGV2, TRGV4, TRGV8, UBASH3A, UBBP1, XCL1, XCL2, YWHAZP3, YWHAZP6, ZBED2, ZC3H12D, ZNF101, ZNF600

Gene set: GPR171 IDG GPCR ARCHS4 coexpression
